intellectual developmental disorder, X-linked, syndromic, Billuart type
Homo sapiens, GenCC gene-disease validity submissions

Identifier: MONDO:0010337

Genes (1):
- OPHN1 (oligophrenin 1): strong (x-linked, Ambry Genetics); definitive (x-linked, ClinGen) PMID:9582072 PMID:12807966; strong (x-linked, Labcorp Genetics (formerly Invitae)) PMID:9582072 PMID:12805098; supportive (x-linked, Orphanet) PMID:20528889; 2 more
